microRNA set: CAAGAGC
Species: Sus scrofa
Database: miEAA, miRBase Seed family mature

microRNAs (1):
- ssc-miR-335
